GO term: negative regulation of L-leucine import across plasma membrane
Species: Mus musculus
Database: Gene Ontology annotations
Description: Any process that stops, prevents or reduces the frequency, rate or extent of L-leucine import across plasma membrane.
Identifier: GO:1905533
Synonyms: down regulation of L-leucine import into cell; down-regulation of L-leucine import into cell; downregulation of L-leucine import into cell; negative regulation of L-leucine import into cell
Parent terms: is a negative regulation of organic acid transport; is a negative regulation of transmembrane transport; is a negative regulation of amino acid transport; is a regulation of L-leucine import across plasma membrane
Regulates: negatively regulates L-leucine import across plasma membrane
Aspect: biological process
Evidence codes: ISO sequence orthology

Genes annotated directly (2):
- Slc43a1 (solute carrier family 43, member 1): acts upstream of or within, ISO
- Slc43a2 (solute carrier family 43, member 2): acts upstream of or within, ISO
